GO term: carboxypeptidase activity
Species: Bos taurus
Database: Gene Ontology annotations
Description: Catalysis of the hydrolysis of a single C-terminal amino acid residue from a polypeptide chain.
Identifier: GO:0004180
Parent terms: is a exopeptidase activity
Child terms with annotated genes: metallocarboxypeptidase activity (30); serine-type carboxypeptidase activity (4); cysteine-type carboxypeptidase activity (3)
Aspect: molecular function
Evidence codes: EXP inferred from experiment; IBA biological aspect of ancestor; IEA electronic annotation; ISS sequence or structural similarity

Genes annotated directly (3):
- LAP3 (leucine aminopeptidase 3): enables, EXP PMID:14583094; IEA
- FOLH1 (folate hydrolase 1): enables, IBA
- CNDP2 (carnosine dipeptidase 2): enables, ISS; IEA

Genes annotated directly: enables, IEA (7):
- ACE2 (angiotensin converting enzyme 2)
- CPE (carboxypeptidase E)
- CPA6 (carboxypeptidase A6)
- CPB1 (carboxypeptidase B1)
- CPN1 (carboxypeptidase N subunit 1)
- CPZ (carboxypeptidase Z)
- CPA3 (carboxypeptidase A3)

Further genes annotated to more specific terms (29):
A0AAA9S380 ACE AGBL1 AGBL2 AGBL3 AGBL5 AGTPBP1 CPA1 CPA4 CPA5 CPB2 CPD CPM CPO CPVL CPXM1 CPXM2 CTSA CTSZ MATCAP1 MINDY1 MINDY2 MME NAALAD2 PRCP
PREP SCPEP1 VASH1 VASH2
